Structure: microvillous olfactory receptor neuron
Species: Danio rerio
Database: Alliance of Genome Resources curated wild-type expression
Description: An olfactory receptor cell in which the apical ending of the dendrite is a knob that bears numerous microvilli. The cell body is plump and the soma is at an  intermediate position in the olfactory epithelium.
Identifier: ZFA:0009359
Synonyms: microvillous olfactory sensory neuron
Parent terms: is a olfactory receptor cell
Aspect: zebrafish anatomy

Genes expressed here (3):
- calb2b (calbindin 2b): (Hatching:Long-pec, immunohistochemistry) PMID:18480279
- vmn2r1 (vomeronasal 2, receptor 1): (Adult, RNA in situ) PMID:22038944; (Adult, RNA in situ) PMID:24048853
- trpc2b (transient receptor potential cation channel subfamily C member 2b): (Adult, RNA in situ) PMID:22038944; (Adult, RNA in situ) PMID:29792162; 2 more
